Relations of Homo sapiens ATP7B in curated interaction databases, through Pathway Commons

ATP7B interacts with ATG9A (BioGRID) [PMID 34369648]; ATOX1 (BIND/IntAct/BioGRID/HPRD) [PMID 10497213, 10557326, 12968035, 16573520, 17919502]; C5AR1 (BioGRID) [PMID 33961781]; CLEC2D (IntAct/BioGRID) [PMID 28514442, 33961781]; CLU (BioGRID) [PMID 21242307, 22130675]; COMMD1 (IntAct/BioGRID) [PMID 12968035, 17919502, 22130675]; CX3CL1 (BioGRID) [PMID 33961781]; DCTN4 (BioGRID/HPRD) [PMID 16554302]; DNAJB2 (BioGRID) [PMID 26186194]; ELAVL1 (BioGRID) [PMID 19322201]; FCER1A (BioGRID) [PMID 33961781]; FHIP2B (IntAct) [PMID 34882091]; GJD3 (BioGRID) [PMID 34079125]; GLRX (BioGRID) [PMID 16884690]; GOLGA1 (BioGRID) [PMID 34079125]; GRPR (IntAct/BioGRID) [PMID 28514442, 33961781]; HNF4A (BIND) [PMID 14988562]; HP (BioGRID) [PMID 16676348]; ITM2A (IntAct/BioGRID) [PMID 28514442, 33961781]; KCNE3 (BioGRID) [PMID 33961781]; KCNMB3 (BioGRID) [PMID 33961781]; LAMP2 (BioGRID) [PMID 34079125]; LAMP3 (BioGRID) [PMID 34079125]; LAMTOR1 (BioGRID) [PMID 34079125]; MANSC1 (IntAct/BioGRID) [PMID 28514442, 33961781].
ATP7B interacts with NPC1 (BioGRID) [PMID 33144569]; NRG1 (IntAct/BioGRID) [PMID 26186194, 28514442, 33961781]; NTRK3 (IntAct/BioGRID) [PMID 28514442]; PCDHGB1 (IntAct/BioGRID) [PMID 28514442, 33961781]; PLEKHA4 (BioGRID) [PMID 31091453]; PRKN (BioGRID) [PMID 35256949]; RAB4A (BioGRID) [PMID 34079125]; RAB7A (BioGRID) [PMID 34432599]; RAB9A (BioGRID) [PMID 34079125]; TGOLN2 (IntAct/BioGRID) [PMID 29568061]; TMEM223 (IntAct/BioGRID) [PMID 28514442, 33961781]; TRIM66 (BioGRID) [PMID 31753913]; TSPAN16 (BioGRID) [PMID 33961781]; TTYH1 (BioGRID) [PMID 33961781]; VIRMA (BioGRID) [PMID 29507755]; ZBTB16 (BioGRID/HPRD) [PMID 16676348].